lipid metabolism disorder
Danio rerio, Alliance of Genome Resources disease annotations

An inherited metabolic disorder that involves the creation and degradation of lipids.

Identifier: DOID:3146
Synonyms: fatty acid metabolism disorder; lipid metabolism disorders; lipid metabolism, inborn error; lipid metabolism, inborn errors
Parent terms: is a disease of metabolism; is a inherited metabolic disorder
Child terms with annotated genes: Barth syndrome (4); peroxisomal acyl-CoA oxidase deficiency (1); carnitine palmitoyltransferase II deficiency (1); alpha-methylacyl-CoA racemase deficiency (1); syndromic X-linked intellectual disability type 10 (1); long chain 3-hydroxyacyl-CoA dehydrogenase deficiency (2); mitochondrial short-chain enoyl-CoA hydratase 1 deficiency (1); desmosterolosis (1); medium chain acyl-CoA dehydrogenase deficiency (1); short chain acyl-CoA dehydrogenase deficiency (1); very long chain acyl-CoA dehydrogenase deficiency (2); multiple congenital anomalies-hypotonia-seizures syndrome (4); rhizomelic chondrodysplasia punctate type 4 (1); carnitine palmitoyltransferase I deficiency (4); mitochondrial trifunctional protein deficiency (3); carnitine-acylcarnitine translocase deficiency (1); MEND syndrome (1); CK syndrome (1); Refsum disease (4); familial hyperlipidemia (168); hypolipoproteinemia (18); lipoid proteinosis (2); Smith-Lemli-Opitz syndrome (3); steroid inherited metabolic disorder (38); lipomatosis (11); xanthomatosis (2); lipodystrophy (42); Dyslipidemias (179); Apolipoprotein E, Deficiency or Defect of (2); Glycosylphosphatidylinositol Deficiency (10); lipid storage disease (430)
Further genes annotated only to more specific terms: 630
Evidence codes: IEA electronic annotation

Associated genes (41):
- nadsyn1 (NAD synthetase 1): implicated via orthology, IEA based on NADSYN1 (Hsa)
- lpin1b (lipin 1b): implicated via orthology, IEA based on PAH1 (Sce)
- gpd1a (glycerol-3-phosphate dehydrogenase 1a): implicated via orthology, IEA based on GPD1 (Hsa)
- cpt2 (carnitine palmitoyltransferase 2): implicated via orthology, IEA based on CPT2 (Hsa)
- cpt1aa (carnitine palmitoyltransferase 1Aa (liver)): implicated via orthology, IEA based on CPT1A (Hsa)
- mat2aa (methionine adenosyltransferase 2Aa): implicated via orthology, IEA based on sams-1 (Cel)
- cpt1a2a (carnitine palmitoyltransferase 1A 2a): implicated via orthology, IEA based on CPT1A (Hsa)
- hadhab (hydroxyacyl-CoA dehydrogenase trifunctional multienzyme complex subunit alpha b): implicated via orthology, IEA based on Mtpα (Dme)
- mthfr (methylenetetrahydrofolate reductase (NAD(P)H)): implicated via orthology, IEA based on mthf-1 (Cel)
- hadhaa (hydroxyacyl-CoA dehydrogenase trifunctional multienzyme complex subunit alpha a): implicated via orthology, IEA based on Mtpα (Dme)
- lpin2 (lipin 2): implicated via orthology, IEA based on PAH1 (Sce)
- rbp4 (retinol binding protein 4, plasma): marker via orthology, IEA based on RBP4 (Hsa)
- isl1a (ISL LIM homeobox 1a): marker via orthology, IEA based on Isl1 (Rno)
- apoc2 (apolipoprotein C2): implicated via orthology, IEA based on APOC2 (Hsa)
- fitm1l (fat storage inducing transmembrane protein 1, like): implicated via orthology, IEA based on Fitm (Dme)
- si:dkey-150i13.2 (si:dkey-150i13.2): implicated via orthology, IEA based on CRC1 (Sce)
- mat2al (methionine adenosyltransferase II, alpha-like): implicated via orthology, IEA based on sams-1 (Cel)
- acat2 (acetyl-CoA acetyltransferase 2): implicated via orthology, IEA based on ACAT2 (Hsa)
- dhcr24 (24-dehydrocholesterol reductase): implicated via orthology, IEA based on DHCR24 (Hsa)
- pparaa (peroxisome proliferator-activated receptor alpha a): implicated via orthology, IEA based on PPARA (Hsa)
- hsd17b4 (hydroxysteroid 17-beta dehydrogenase 4): implicated via orthology, IEA based on FOX2 (Sce)
- fads2 (fatty acid desaturase 2): implicated via orthology, IEA based on fat-3 (Cel)
- si:zfos-411a11.2 (si:zfos-411a11.2): implicated via orthology, IEA based on CYP2C19 (Hsa)
- acaca (acetyl-CoA carboxylase alpha): implicated via orthology, IEA based on ACACA (Hsa)
- mvk (mevalonate kinase): implicated via orthology, IEA based on MVK (Hsa)
- ldlrb (low density lipoprotein receptor b): implicated via orthology, IEA based on Ldlr (Rno)
- mat2ab (methionine adenosyltransferase 2Ab): implicated via orthology, IEA based on sams-1 (Cel)
- lepb (leptin b): marker via orthology, IEA based on LEP (Hsa)
- slc25a20 (solute carrier family 25 member 20): implicated via orthology, IEA based on CRC1 (Sce)
- cpt1ab (carnitine palmitoyltransferase 1Ab (liver)): implicated via orthology, IEA based on CPT1A (Hsa)
- cpt1a2b (carnitine palmitoyltransferase 1A2b): implicated via orthology, IEA based on CPT1A (Hsa)
- nadk2 (NAD kinase 2, mitochondrial): implicated via orthology, IEA based on NADK2 (Hsa)
- lepa (leptin a): marker via orthology, IEA based on LEP (Hsa), Lep (Rno)
- ldlra (low density lipoprotein receptor a): implicated via orthology, IEA based on Ldlr (Rno)
- lepr (leptin receptor): implicated via orthology, IEA based on Lepr (Rno)
- zgc:123305 (zgc:123305): implicated via orthology, IEA based on PAH1 (Sce)
- pparab (peroxisome proliferator-activated receptor alpha b): implicated via orthology, IEA based on PPARA (Hsa)
- fitm2 (fat storage inducing transmembrane protein 2): implicated via orthology, IEA based on Fitm (Dme)
- cyp2y3 (cytochrome P450, family 2, subfamily Y, polypeptide 3): implicated via orthology, IEA based on CYP2C19 (Hsa)
- gpd1b (glycerol-3-phosphate dehydrogenase 1b): implicated via orthology, IEA based on GPD1 (Hsa)
- hadhb (hydroxyacyl-CoA dehydrogenase trifunctional multienzyme complex subunit beta): implicated via orthology, IEA based on Mtpβ (Dme)
